# interleukin-12 receptor activity

Organism: Macaca mulatta
Source: Gene Ontology annotations
Aspect: molecular function
Evidence codes: IEA electronic annotation

Combining with interleukin-12 and transmitting the signal from one side of the membrane to the other to initiate a change in cell activity.

Genes annotated directly (1):
- IL12RB1 (interleukin 12 receptor subunit beta 1): contributes to, IEA

Identifier: GO:0016517
Synonyms: IL-12 receptor activity; IL-12R
Parent terms: is a cytokine receptor activity
